microRNA set: NOM1
Species: Homo sapiens
Database: miEAA, NPInter mature

microRNAs (27):
- hsa-miR-299-3p
- hsa-miR-548d-3p
- hsa-miR-367-3p
- hsa-miR-513a-3p
- hsa-miR-25-3p
- hsa-miR-223-3p
- hsa-miR-485-3p
- hsa-miR-125b-2-3p
- hsa-miR-1179
- hsa-miR-16-1-3p
- hsa-miR-3175
- hsa-miR-107
- hsa-miR-92b-3p
- hsa-miR-103a-2-5p
- hsa-miR-186-3p
- hsa-miR-363-3p
- hsa-miR-637
- hsa-miR-141-3p
- hsa-miR-30b-3p
- hsa-miR-2054
- hsa-miR-92a-1-5p
- hsa-miR-32-3p
- hsa-miR-135b-5p
- hsa-miR-1200
- hsa-miR-200a-3p
- hsa-miR-4264
- hsa-miR-17-3p
